microRNA set: NK T cell differentiation
Species: Homo sapiens
Database: miEAA, miRPathDB GO Biological process mature

microRNAs (4):
hsa-miR-101-3p, hsa-miR-9-5p, hsa-miR-130a-3p, hsa-miR-301b-3p
